Organism: Rattus norvegicus
Source: Rat Genome Database, Mammalian Phenotype annotations

Genes whose perturbation gives this phenotype (1):
- Dmd (dystrophin): PMID:41502415

Further genes annotated to more specific terms (1):
Pparg

Phenotype: abnormal skeletal muscle weight
any anomaly in the average skeletal muscle weight
Identifier: MP:0010237
Parent terms: is a abnormal muscle weight; is a abnormal skeletal muscle size
Child terms with annotated genes: increased skeletal muscle weight (1)
